Phenotype: decreased mitotic chromosome condensation
Species: Schizosaccharomyces pombe
Database: PomBase single-locus phenotype annotations
Description: A cellular process phenotype observed in the vegetative growth phase of the life cycle in which mitotic chromosome condensation occurs to a lower extent than normal.
Identifier: FYPO:0003286
Synonyms: decreased mitotic chromosome condensation during vegetative growth; reduced mitotic chromosome condensation
Parent terms: is a abnormal mitotic chromosome condensation; is a DNA metabolism phenotype during vegetative growth; is a abnormal metabolic process during vegetative growth

Genes whose perturbation gives this phenotype (13):
- fbh1 (DNA helicase I, ubiquitin ligase F-box adaptor Fbh1): fbh1-c18 (amino_acid_mutation, Not assayed or wild type, microscopy) PMID:23263988; fbh1delta (deletion, microscopy) PMID:23263988
- cut14 (condensin complex SMC subunit Smc2): cut14-aa14 (amino_acid_mutation, Not assayed or wild type, microscopy) PMID:23263988; cut14-r8 (amino_acid_mutation, Not assayed or wild type, microscopy) PMID:23263988; cut14-208 (amino_acid_mutation, Not assayed or wild type, microscopy) PMID:7957061; 1 more
- hrp1 (CENP-A chaperone, CHD family Hrp1): hrp1+ (wild_type, Overexpression, microscopy) PMID:10756203
- cnd3 (condensin complex non-SMC subunit Cnd3): cnd3-j29 (amino_acid_mutation, Not assayed or wild type, microscopy) PMID:23263988
- cut3 (condensin complex SMC subunit Smc4): cut3-l23 (amino_acid_mutation, Not assayed or wild type, microscopy) PMID:23263988; cut3-m26 (amino_acid_mutation, Not assayed or wild type, microscopy) PMID:23263988; cut3-477 (amino_acid_mutation, Not assayed or wild type, microscopy) PMID:7957061; 1 more
- top2 (DNA topoisomerase II): top2-191 (unknown, Not assayed or wild type, microscopy) PMID:23263988
- bir1 (survivin Bir1): cut17-275 (amino_acid_mutation, Not assayed or wild type, microscopy) PMID:11554922; bir1-1 (amino_acid_mutation, Not assayed or wild type, microscopy) PMID:11861551
- cdc20 (DNA polymerase epsilon catalytic subunit Cdc20): pol2-am7 (amino_acid_mutation, Not assayed or wild type, microscopy) PMID:23263988
- fas2 (fatty acid synthase alpha subunit Fas2): fas2-H518 (amino_acid_mutation, Not assayed or wild type, microscopy) PMID:8769419
- ark1 (aurora kinase): ark1-as3 (amino_acid_mutation, Not assayed or wild type, microscopy) PMID:23263988
- cnd2 (condensin complex non-SMC subunit Cnd2): cnd2-s1 (amino_acid_mutation, Not assayed or wild type, microscopy) PMID:23263988; cnd2-ae9 (amino_acid_mutation, Not assayed or wild type, microscopy) PMID:23263988
- rae1 (nucleoporin Rae1): rae1-167 (unknown, Not assayed or wild type, microscopy) PMID:28545058
- cnd1 (condensin complex non-SMC subunit Cnd1): cnd1-ae7 (amino_acid_mutation, Not assayed or wild type, microscopy) PMID:23263988
